Organism: Homo sapiens
Source: Harmonizome dataset Reactome Pathways
Set type: pathway
Association: protein-pathway associations from curated pathways
Measurement: association by literature curation

Genes (27):
CCT7, CCT6A, PFDN5, PFDN1, TUBB3, PFDN4, TUBB6, TUBA1C, TUBA1B, CCT5, TUBB2B, TUBA4A, TUBB4A, TUBA1A, ACTB, CCT8, PFDN6, TUBB2A, TUBA3C, CCT3, PFDN2, CCT2, TCP1, TUBB4B, CCT4,
TUBB1, VBP1

Gene set: Cooperation of Prefoldin and TriC/CCT in actin and tubulin folding
Link: http://www.reactome.org/PathwayBrowser/#/R-HSA-389958
